ZNF257 (Homo sapiens): relations recorded in curated interaction databases

ZNF257 interacts with ARHGAP24 (BioGRID) [PMID 36168627]; H3C1 (IntAct/BioGRID) [PMID 25281560]; H3C10 (IntAct/BioGRID) [PMID 25281560]; H3C11 (IntAct/BioGRID) [PMID 25281560]; H3C12 (IntAct/BioGRID) [PMID 25281560]; H3C2 (IntAct/BioGRID) [PMID 25281560]; H3C3 (IntAct/BioGRID) [PMID 25281560]; H3C4 (IntAct/BioGRID) [PMID 25281560]; H3C6 (IntAct/BioGRID) [PMID 25281560]; H3C7 (IntAct/BioGRID) [PMID 25281560]; H3C8 (IntAct/BioGRID) [PMID 25281560]; SSRP1 (IntAct/BioGRID) [PMID 30021884].